1b-Hydroxycholic acid
Homo sapiens, Harmonizome dataset HMDB Metabolites of Enzymes

Link: http://www.hmdb.ca/metabolites/HMDB00307
Set type: metabolite
Association: protein-metabolite associations by manual literature curation
Measurement: association by literature curation

Genes (9):
- ABCB11 (ATP binding cassette subfamily B member 11)
- ABCC3 (ATP binding cassette subfamily C member 3)
- FABP6 (fatty acid binding protein 6)
- SLC10A1 (solute carrier family 10 member 1)
- SLC10A2 (solute carrier family 10 member 2)
- SLCO1A2 (solute carrier organic anion transporter family member 1A2)
- SLCO1B1 (solute carrier organic anion transporter family member 1B1)
- SLCO1B3 (solute carrier organic anion transporter family member 1B3)
- SLCO4A1 (solute carrier organic anion transporter family member 4A1)
